breast cancer
Homo sapiens, Harmonizome dataset GWASdb SNP-Disease Associations

A thoracic cancer that originates in the mammary gland. (Human Disease Ontology, DOID_1612)

Link: http://jjwanglab.org/gwasdb/gwasdb2/gwasdb2/go_trait/DOID:1612
Set type: disease
Association: gene-disease associations by manual GWAS curation
Measurement: genetic association by data aggregation from genome-wide association and other genetic association studies

Genes (595):
FGFR2, SHBG, MCM8, TMEM150B, ZNF365, JMJD1C, UIMC1, SLC4A7, EMBP1, ZMIZ1, CCDC170, TP53, TOX3, BRSK1, PRIM1, HELQ, RAD51B, MRTFA, RHBDL2, PRRC2A, CDYL2, GCKR, ADAM29, LIN28B, DIRC3,
ZNF483, ELL, ASH2L, TLK1, EBF1, MLLT10, FTO, ERBB4, RXRG, SKOR2, STXBP4, PAX9, POLG, BABAM1, ITPR1, FNDC4, MDM4, TERT, SYCP2L, ANKLE1, ABHD8, LSP1, ARHGEF5, CCDC85A, TDRD3,
PEX14, CCDC88C, EXO1, NLRP11, USHBP1, NR2F6, SNTG1, CACNB4, SYNPR, EMID1, CRTC1, GAB2, BEGAIN, RALY, TRIM66, LGR6, DCLRE1B, SLCO1B1, TGFBR2, RBM6, METAP1D, BAIAP2L1, PDE4D, RNF146, CHST9,
TCF7L2, STAM2, KLHDC8B, CDKN2B-AS1, TET2, FMN1, BRCA2, NUSAP1, KDM3B, ADCY2, OLA1, PHF21A, COL1A1, KPNA3, SIAH2, DDA1, EEFSEC, CD68, AKT3, ANO8, GRIK1, GNA12, TMEM132C, OLFM2, LRP1B,
BANP, ARHGAP10, FGD5, PNP, SLC14A2, ADGRA2, PCDH15, LINC00536, TNIP3, ECE2, DCT, GRID2, CYP19A1, PLVAP, GRID1, SPOCK1, SLC44A4, EHD3, CLINT1, MYO9B, CDH13, TLE4, BCL9, PLXNC1, CFAP54,
PTPRD, SLX4, FHIT, TNNT3, ACKR1, CLDN11, SHROOM4, BNC2, RORA, CEP83, RFX8, TACR3, SNX17, PLCB1, DSCAM, PRKACB, CAMKMT, ALOX5AP, PDE11A, SGCD, ROBO1, PRKCE, NRG1, GRXCR1, TRAF3IP2-AS1,
GTPBP3, ATE1, B3GALNT1, PLEKHA8, KIRREL3, CTH, ME3, SOX6, ZNF462, ESR1, ABCC4, WASF2, FLJ32955, CACNA2D3, IQCH, CFTR, PIEZO2, ZNF607, SHISA9, ADGRL2, CNTNAP4, FHOD3, ADAMTS16, LMOD1, DSCAML1,
SNED1, GRM7, PLCG2, UNC13C, DYNC1H1, HTR4, INVS, AGAP1, PBX1, CADPS, MYOCD, GJA3, NXPH1, ADRA1D, HAO1, CALCR, SLC45A1, SGIP1, MALRD1, CD80, ZFHX4, PRSS55, ATP8B1, SLC51A, ANTXR1,
FARP1, DOCK4, KAT6B, CDON, FBN1, RNF44, ROBO2, OSBPL6, APBA2, LOC100506172, USP10, DCLK1, CLPB, PRPF18, SLC44A5, ZNF577, KAT2B, SH2D4B, NKX2-1, SMARCAD1, ZFAND4, NWD2, CNTNAP2, CYP4B1, SYT6,
LINC00189, ELMO1, BCAS3, NTN1, LPP, RELN, SMAD6, HCN1, DCC, ABCC1, NTM, PTPRJ, CPS1, APP, KLHL32, TRAPPC9, BANK1, VCAN, CACNA1C, PSORS1C2, MYO16, DLGAP2, ADCY10, DAPP1, TTC41P,
SLC25A21, OGFRL1, FRMD8, DIAPH3, PRDM5, PCSK6, PPP2R2B, DGKB, IQSEC3, ITPR2, FRMD5, NLGN1, DPP8, MAP3K21, SUPT3H, MAN1B1, EGFR, NR3C2, RYR2, SPMIP2, MAP2, MDGA2, AIG1, GALNT1, MAGI1,
ARFGEF1, SHLD1, LOC146513, SHROOM3, SYT17, ZMYND15, TTYH1, CWC15, LOC100507195, SHISAL2A, LOC100130458, BTNL2, PRKAG2, CTNNA2, PRR16, LINC00578, DYNC2H1, FYN, TMEFF2, ALKBH6, CHST11, CHD9, RBFOX1, PCDH9, ANKFN1,
TPK1, CYP2C8, ZNF385D, ADAMTSL3, GALNT18, NRXN3, BMPR1B, DDX60L, PXDNL, DOCK1, NLRP9, CLIP3, RHOBTB3, SRGAP1, NCKAP5, USP45, PAX2, SCARB1, CACNA1E, SLX9, LPA, CADM1, NRG3, KCNJ3, RPS6KA2,
FGF12, AOX2P, SDHAF3, DAZAP1, SLC9C2, GRIN2B, DEUP1, LHPP, ALPK3, PTPRO, PAQR5, GPA33, PPM1E, ADARB2, AIFM2, SP100, KIF26B, LRRC41, GTSF1, RNF168, FAM13A, FRMD4A, MEMO1, SOX5, LINC00540,
ARMC8, DPH6, CIDEA, NFIA, MRPL23, FOXP1, ARHGEF10, POLR1A, SEZ6L, LDB2, ASS1, SRD5A3, ESRRG, EIF3E, TFEC, NGEF, C6orf89, COL13A1, FBLN1, PPA2, SYK, MICAL2, NCOR2, TBC1D22A, KIF13B,
MLPH, LIMCH1, KIAA1217, RIN3, GBA3, MACROD1, DOP1A, OR8A1, DLG2, USP6NL, PRKN, GNAI1, NUDT3, PITPNM3, FAM178B, DOCK5, CDH23, LOC100505776, DGKI, TMEM222, DMD, CEP128, ABCC11, SCHIP1, CADM2,
AKNAD1, LOC339862, HS3ST4, UMODL1, GARIN1B, SERPINB11, SORCS1, FAM107B, KIAA1958, PADI2, DAB1, PKHD1, BTNL8, GABRB1, CDH12, AADACL3, WHRN, ARID1A, MAD1L1, UBE2W, KCNB1, GLIS3, TMEM132D, IQCJ, LOC728755,
LUZP2, ASTN2, ASPA, ELOVL6, ATP6V1E1, SBF2, LAMA2, INSC, LOXHD1, MARCHF1, MTHFR, MCTP1, SLIT3, MROH2A, RAI1, MTUS1, ADGRB3, SASH1, ONECUT2, THADA, SNCA, NKAIN3, FAM163A, LINC01621, PADI3,
MICOS10-NBL1, SGK1, PARD3B, DCAF4, PDZRN3, CFAP299, ANKS1B, SLC9A9, GALNTL6, SEMA3E, LRP5L, SPTBN1, TRMT9B, CNTN5, CCDC174, TMEM165, MACROD2, KMO, ARHGAP15, SCN3A, CSPP1, MAN2B2, CTIF, SLC8A1, CLIC5,
TOX, NUP160, CLOCK, ICAM5, ABCC5, OSBPL1A, ITGB2, FGF6, FAM111B, FRMD6, SAMD3, ENTREP2, PELP1, CFAP61, ERC2, SCUBE1, IRAK3, SNAP25, LYN, SLIT1, ATXN1, CD38, FAT4, KIF16B, TMEM132B,
IFI27L1, RPH3AL, DPF3, THSD4, ZFAT, KL, CLEC16A, NPHS2, FGF10, KIF2B, NTSR1, PTCD3, ABAT, VWA3B, PDCL2, AGMO, TMEM175, NPAS3, SDK1, CHD2, NKAIN2, PGCKA1, PODXL, BORCS6, IKBIP,
SEC31B, APAF1, FKBP14, NDUFA11, SCARB2, LRRC4C, KALRN, TCP11, FGD4, ABCA8, GRIN3A, ZFYVE1, LRMDA, ZRANB2-DT, SLC2A5, TCF3, MMP16, CPM, CACHD1, WRN, ARHGAP22, CSMD1, GPAT3, TMEM167A, PCAT1,
TLL1, SCRN1, FLYWCH1, NBEA, HS6ST3, RBFOX3, PRIMPOL, PLA2R1, RMST, OPRD1, TBX19, PPARA, NDUFA10, PRPF31, KLF7, SRGAP3, WWOX, FRYL, RETREG1, EGF, DDX47, PDE1B, PRAG1, LRIG1, GNG12,
LINC00330, CALD1, RAP1GAP, VIPR2, USP13, SULF1, NPR2, CAGE1, NCKAP1L, AFAP1, UNC5C, CREB3L2, PLA2G4D, CA9, MSH3, LIG1, UHRF1, MCM3AP, PLA2G4F, PLA2G4E
